Organism: Homo sapiens
Source: miEAA, miRPathDB Reactome mature

microRNAs (5):
hsa-miR-16-5p, hsa-miR-200c-5p, hsa-miR-4760-3p, hsa-miR-484, hsa-miR-550a-3p

microRNA set: Transcription of the HIV genome
